Set: PMC6558898-13046 2019 1256 MOESM6 ESM.docx-0-Table S5 The Up-stream Regulators Of TSNAs Treatment In Cal-27 Cells From Ingenuity Pathway Analysis
Species: Homo sapiens
Database: Enrichr library Rummagene signatures
Study: PMC6558898
Set type: gene sets mined from supplementary tables of open-access papers
Resource: https://rummagene.com/

Labelled up (41):
SNCA IFNA17 HOXA10 SP110 IFNA6 HIF1A CEBPB SMARCA4 CD38 PRL STAT1 IFNG IFNA14 STAT3 IL6 IFNA13 FGF2 IFNA4 EPAS1 IFNA7 IFNA1 TP53 IFNA21 TNF IFNA2
SP1 IL13 IFNA10 EHF IL4 SREBF1 IFNA16 TRIM24 IFNA8 E2F1 STAT4 IL5 PML PDLIM2 IFNA5 NFKBIA
